Set: HP_RENAL_TUBULAR_ATROPHY
Species: Homo sapiens
Database: MSigDB 2026.2.Hs, Human Phenotype Ontology
Description: Renal tubular atrophy. The presence of renal tubules with thick redundant basement membranes, or a reduction of greater than 50% in tubular diameter compared to surrounding non-atrophic tubules. [https://orcid.org/0000-0002-0736-9199, PMID:27211375]
Exact source: HP:0000092

Members (23):
- APOA4 (apolipoprotein A4)
- CEP83 (centrosomal protein 83)
- CLCN5 (Cl-/H+ antiporter 5)
- DGKE (diacylglycerol kinase epsilon)
- EXOC3L2 (exocyst complex component 3 like 2)
- GLIS2 (GLIS family zinc finger 2)
- ITGA3 (integrin subunit alpha 3)
- MUC1 (mucin 1, cell surface associated)
- MYO1E (myosin IE)
- NPHP1 (nephrocystin 1)
- NPHP3 (nephrocystin 3)
- NPHP4 (nephrocystin 4)
- NPHS1 (NPHS1 adhesion molecule, nephrin)
- NUP107 (nucleoporin 107)
- NUP133 (nucleoporin 133)
- OAS2 (2'-5'-oligoadenylate synthetase 2)
- REN (renin)
- RPGRIP1L (RPGRIP1 like)
- TMEM67 (transmembrane protein 67)
- UMOD (uromodulin)
- VPS33A (VPS33A core subunit of CORVET and HOPS complexes)
- VPS33B (VPS33B late endosome and lysosome associated)
- XPNPEP3 (X-prolyl aminopeptidase 3)
